# nonsyndromic congenital nail disorder 8

Organism: Xenopus laevis
Source: Alliance of Genome Resources disease annotations
Evidence codes: IEA electronic annotation

A nonsyndromic congenital nail disorder that is characterized by dystrophy of the toenails only.

Associated genes (2):
- col7a1.L (collagen type VII alpha 1 chain L homeolog): implicated via orthology, IEA based on COL7A1 (Hsa)
- col7a1.S (collagen type VII alpha 1 chain S homeolog): implicated via orthology, IEA based on COL7A1 (Hsa)

Identifier: DOID:0080086
Synonyms: isolated toenail dystrophy; NDNC8
Parent terms: is a autosomal dominant disease; is a nonsyndromic congenital nail disorder
